maintenance of cell polarity
Saccharomyces cerevisiae S288C, Gene Ontology annotations

The maintenance of established anisotropic intracellular organization or cell growth patterns.

Identifier: GO:0030011
Parent terms: is a establishment or maintenance of cell polarity
Aspect: biological process
Evidence codes: IBA biological aspect of ancestor; IEA electronic annotation; IGI genetic interaction; IMP mutant phenotype

Genes annotated directly (10):
- RHO4 (Rho family GTPase RHO4): involved in, IGI with RHO3 PMID:1448099
- PXL1 (Pxl1p): involved in, IMP PMID:14767053
- HES1 (oxysterol-binding protein related protein HES1): involved in, IGI with SWH1 PMID:17004323; IGI with OSH7 PMID:17004323; IGI with OSH3 PMID:17004323; IGI with OSH6 PMID:17004323; 3 more
- OSH6 (oxysterol-binding protein OSH6): involved in, IGI with SWH1 PMID:17004323; IGI with OSH7 PMID:17004323; IGI with OSH3 PMID:17004323; IGI with OSH2 PMID:17004323; 5 more
- OSH2 (oxysterol-binding protein related protein OSH2): involved in, IGI with SWH1 PMID:17004323; IGI with OSH7 PMID:17004323; IGI with OSH3 PMID:17004323; IGI with OSH6 PMID:17004323; 5 more
- CDC12 (septin CDC12): involved in, IMP PMID:10882120
- SWH1 (oxysterol-binding protein related protein SWH1): involved in, IGI with OSH7 PMID:17004323; IGI with OSH3 PMID:17004323; IGI with OSH6 PMID:17004323; IGI with OSH2 PMID:17004323; 5 more
- OSH3 (oxysterol-binding protein related protein OSH3): involved in, IGI with SWH1 PMID:17004323; IGI with OSH7 PMID:17004323; IGI with OSH6 PMID:17004323; IGI with OSH2 PMID:17004323; 4 more
- KES1 (oxysterol-binding protein KES1): involved in, IGI with SWH1 PMID:17004323; IGI with OSH7 PMID:17004323; IGI with OSH3 PMID:17004323; IGI with OSH6 PMID:17004323; 4 more
- OSH7 (oxysterol-binding protein related protein OSH7): involved in, IGI with SWH1 PMID:17004323; IGI with OSH3 PMID:17004323; IGI with OSH6 PMID:17004323; IGI with OSH2 PMID:17004323; 4 more
